Organism: Homo sapiens
Source: GTRD 20.06 (part 5 of 9)
Method: at least one ChIP-seq meta-cluster of the factor in the promoter, -1000 to +100 bp from the transcription start site

Bound genes, continued:
ENSG00000272562, ENSG00000272617, ENSG00000272645, ENSG00000272647, ENSG00000272657, ENSG00000272662, ENSG00000272663, ENSG00000272677, ENSG00000272692, ENSG00000272693, ENSG00000272721, ENSG00000272734, ENSG00000272741, ENSG00000272752, ENSG00000272762, ENSG00000272772, ENSG00000272801, ENSG00000272822, ENSG00000272865, ENSG00000272869, ENSG00000272888, ENSG00000272894, ENSG00000272896, ENSG00000272916, ENSG00000272917,
ENSG00000272921, ENSG00000272927, ENSG00000272931, ENSG00000272933, ENSG00000272967, ENSG00000272969, ENSG00000272980, ENSG00000272994, ENSG00000273004, ENSG00000273007, ENSG00000273015, ENSG00000273018, ENSG00000273025, ENSG00000273046, ENSG00000273047, ENSG00000273049, ENSG00000273062, ENSG00000273066, ENSG00000273084, ENSG00000273106, ENSG00000273129, ENSG00000273137, ENSG00000273154, ENSG00000273155, ENSG00000273167,
ENSG00000273171, ENSG00000273179, ENSG00000273184, ENSG00000273189, ENSG00000273217, ENSG00000273249, ENSG00000273259, ENSG00000273269, ENSG00000273270, ENSG00000273272, ENSG00000273291, ENSG00000273297, ENSG00000273331, ENSG00000273340, ENSG00000273341, ENSG00000273345, ENSG00000273432, ENSG00000273433, ENSG00000273472, ENSG00000273485, ENSG00000273512, ENSG00000273571, ENSG00000273586, ENSG00000273596, ENSG00000273623,
ENSG00000273637, ENSG00000273654, ENSG00000273674, ENSG00000273677, ENSG00000273701, ENSG00000273724, ENSG00000273731, ENSG00000273734, ENSG00000273763, ENSG00000273784, ENSG00000273800, ENSG00000273812, ENSG00000273948, ENSG00000273961, ENSG00000273998, ENSG00000274086, ENSG00000274154, ENSG00000274197, ENSG00000274225, ENSG00000274259, ENSG00000274272, ENSG00000274293, ENSG00000274310, ENSG00000274322, ENSG00000274381,
ENSG00000274396, ENSG00000274430, ENSG00000274481, ENSG00000274500, ENSG00000274520, ENSG00000274605, ENSG00000274647, ENSG00000274717, ENSG00000274740, ENSG00000274760, ENSG00000274769, ENSG00000274798, ENSG00000274836, ENSG00000274864, ENSG00000274884, ENSG00000274922, ENSG00000274934, ENSG00000274977, ENSG00000275015, ENSG00000275033, ENSG00000275130, ENSG00000275146, ENSG00000275157, ENSG00000275161, ENSG00000275198,
ENSG00000275254, ENSG00000275294, ENSG00000275372, ENSG00000275386, ENSG00000275395, ENSG00000275406, ENSG00000275437, ENSG00000275559, ENSG00000275589, ENSG00000275613, ENSG00000275625, ENSG00000275630, ENSG00000275634, ENSG00000275645, ENSG00000275646, ENSG00000275674, ENSG00000275681, ENSG00000275688, ENSG00000275871, ENSG00000275942, ENSG00000275944, ENSG00000275945, ENSG00000275948, ENSG00000275981, ENSG00000276019,
ENSG00000276055, ENSG00000276087, ENSG00000276089, ENSG00000276105, ENSG00000276116, ENSG00000276185, ENSG00000276208, ENSG00000276210, ENSG00000276229, ENSG00000276302, ENSG00000276412, ENSG00000276431, ENSG00000276470, ENSG00000276490, ENSG00000276494, ENSG00000276496, ENSG00000276528, ENSG00000276609, ENSG00000276673, ENSG00000276675, ENSG00000276678, ENSG00000276718, ENSG00000276784, ENSG00000276859, ENSG00000276873,
ENSG00000276949, ENSG00000276958, ENSG00000276991, ENSG00000277013, ENSG00000277056, ENSG00000277072, ENSG00000277108, ENSG00000277142, ENSG00000277227, ENSG00000277269, ENSG00000277288, ENSG00000277357, ENSG00000277422, ENSG00000277427, ENSG00000277460, ENSG00000277502, ENSG00000277511, ENSG00000277524, ENSG00000277553, ENSG00000277563, ENSG00000277572, ENSG00000277598, ENSG00000277599, ENSG00000277602, ENSG00000277611,
ENSG00000277653, ENSG00000277694, ENSG00000277718, ENSG00000277782, ENSG00000277809, ENSG00000277828, ENSG00000277830, ENSG00000277941, ENSG00000277966, ENSG00000277971, ENSG00000278013, ENSG00000278020, ENSG00000278029, ENSG00000278041, ENSG00000278045, ENSG00000278050, ENSG00000278144, ENSG00000278200, ENSG00000278234, ENSG00000278256, ENSG00000278324, ENSG00000278330, ENSG00000278333, ENSG00000278334, ENSG00000278382,
ENSG00000278388, ENSG00000278400, ENSG00000278404, ENSG00000278446, ENSG00000278451, ENSG00000278499, ENSG00000278589, ENSG00000278650, ENSG00000278797, ENSG00000278822, ENSG00000278830, ENSG00000278860, ENSG00000278863, ENSG00000278872, ENSG00000278883, ENSG00000278891, ENSG00000278892, ENSG00000278897, ENSG00000278901, ENSG00000278922, ENSG00000278934, ENSG00000278938, ENSG00000278951, ENSG00000278952, ENSG00000278959,
ENSG00000278962, ENSG00000278963, ENSG00000278965, ENSG00000278966, ENSG00000278971, ENSG00000278982, ENSG00000278987, ENSG00000278993, ENSG00000278998, ENSG00000278999, ENSG00000279002, ENSG00000279009, ENSG00000279014, ENSG00000279021, ENSG00000279022, ENSG00000279035, ENSG00000279048, ENSG00000279063, ENSG00000279066, ENSG00000279069, ENSG00000279073, ENSG00000279082, ENSG00000279086, ENSG00000279093, ENSG00000279114,
ENSG00000279119, ENSG00000279122, ENSG00000279128, ENSG00000279140, ENSG00000279143, ENSG00000279161, ENSG00000279164, ENSG00000279172, ENSG00000279174, ENSG00000279212, ENSG00000279221, ENSG00000279222, ENSG00000279223, ENSG00000279227, ENSG00000279236, ENSG00000279250, ENSG00000279255, ENSG00000279257, ENSG00000279259, ENSG00000279266, ENSG00000279273, ENSG00000279283, ENSG00000279296, ENSG00000279300, ENSG00000279306,
ENSG00000279320, ENSG00000279322, ENSG00000279326, ENSG00000279329, ENSG00000279339, ENSG00000279340, ENSG00000279344, ENSG00000279362, ENSG00000279363, ENSG00000279372, ENSG00000279382, ENSG00000279393, ENSG00000279396, ENSG00000279407, ENSG00000279422, ENSG00000279428, ENSG00000279430, ENSG00000279431, ENSG00000279444, ENSG00000279446, ENSG00000279454, ENSG00000279455, ENSG00000279459, ENSG00000279460, ENSG00000279462,
ENSG00000279473, ENSG00000279476, ENSG00000279478, ENSG00000279488, ENSG00000279489, ENSG00000279491, ENSG00000279495, ENSG00000279504, ENSG00000279515, ENSG00000279520, ENSG00000279526, ENSG00000279539, ENSG00000279572, ENSG00000279573, ENSG00000279584, ENSG00000279591, ENSG00000279599, ENSG00000279601, ENSG00000279602, ENSG00000279605, ENSG00000279609, ENSG00000279611, ENSG00000279613, ENSG00000279617, ENSG00000279620,
ENSG00000279625, ENSG00000279650, ENSG00000279663, ENSG00000279672, ENSG00000279673, ENSG00000279689, ENSG00000279691, ENSG00000279692, ENSG00000279693, ENSG00000279696, ENSG00000279699, ENSG00000279703, ENSG00000279708, ENSG00000279711, ENSG00000279716, ENSG00000279719, ENSG00000279742, ENSG00000279744, ENSG00000279747, ENSG00000279748, ENSG00000279753, ENSG00000279755, ENSG00000279757, ENSG00000279764, ENSG00000279775,
ENSG00000279781, ENSG00000279785, ENSG00000279789, ENSG00000279799, ENSG00000279811, ENSG00000279813, ENSG00000279821, ENSG00000279838, ENSG00000279839, ENSG00000279840, ENSG00000279852, ENSG00000279859, ENSG00000279865, ENSG00000279875, ENSG00000279878, ENSG00000279879, ENSG00000279883, ENSG00000279886, ENSG00000279889, ENSG00000279900, ENSG00000279901, ENSG00000279905, ENSG00000279907, ENSG00000279908, ENSG00000279925,
ENSG00000279939, ENSG00000279964, ENSG00000279971, ENSG00000279981, ENSG00000279982, ENSG00000279992, ENSG00000279993, ENSG00000280028, ENSG00000280032, ENSG00000280033, ENSG00000280035, ENSG00000280040, ENSG00000280046, ENSG00000280053, ENSG00000280057, ENSG00000280061, ENSG00000280073, ENSG00000280089, ENSG00000280104, ENSG00000280122, ENSG00000280129, ENSG00000280132, ENSG00000280134, ENSG00000280137, ENSG00000280138,
ENSG00000280140, ENSG00000280151, ENSG00000280152, ENSG00000280154, ENSG00000280155, ENSG00000280160, ENSG00000280161, ENSG00000280163, ENSG00000280167, ENSG00000280168, ENSG00000280177, ENSG00000280178, ENSG00000280186, ENSG00000280187, ENSG00000280193, ENSG00000280194, ENSG00000280198, ENSG00000280211, ENSG00000280215, ENSG00000280217, ENSG00000280221, ENSG00000280225, ENSG00000280233, ENSG00000280247, ENSG00000280248,
ENSG00000280252, ENSG00000280254, ENSG00000280257, ENSG00000280270, ENSG00000280277, ENSG00000280302, ENSG00000280303, ENSG00000280311, ENSG00000280320, ENSG00000280326, ENSG00000280331, ENSG00000280333, ENSG00000280354, ENSG00000280355, ENSG00000280357, ENSG00000280363, ENSG00000280367, ENSG00000280368, ENSG00000280400, ENSG00000280407, ENSG00000280412, ENSG00000280417, ENSG00000280419, ENSG00000280422, ENSG00000280426,
ENSG00000280440, ENSG00000280444, ENSG00000280530, ENSG00000280537, ENSG00000280571, ENSG00000280607, ENSG00000280671, ENSG00000280675, ENSG00000280717, ENSG00000280734, ENSG00000280744, ENSG00000280852, ENSG00000280890, ENSG00000280893, ENSG00000280904, ENSG00000280916, ENSG00000280987, ENSG00000281010, ENSG00000281100, ENSG00000281126, ENSG00000281162, ENSG00000281273, ENSG00000281282, ENSG00000281311, ENSG00000281348,
ENSG00000281501, ENSG00000281548, ENSG00000281613, ENSG00000281641, ENSG00000281655, ENSG00000281676, ENSG00000281760, ENSG00000281808, ENSG00000281855, ENSG00000281873, ENSG00000281938, ENSG00000282097, ENSG00000282199, ENSG00000282278, ENSG00000282413, ENSG00000282501, ENSG00000282502, ENSG00000282527, ENSG00000282682, ENSG00000282718, ENSG00000282804, ENSG00000282827, ENSG00000282836, ENSG00000282840, ENSG00000282870,
ENSG00000282940, ENSG00000282980, ENSG00000282988, ENSG00000282995, ENSG00000282996, ENSG00000283010, ENSG00000283023, ENSG00000283117, ENSG00000283138, ENSG00000283142, ENSG00000283143, ENSG00000283151, ENSG00000283155, ENSG00000283156, ENSG00000283182, ENSG00000283187, ENSG00000283189, ENSG00000283201, ENSG00000283208, ENSG00000283224, ENSG00000283229, ENSG00000283234, ENSG00000283263, ENSG00000283269, ENSG00000283277,
ENSG00000283299, ENSG00000283321, ENSG00000283352, ENSG00000283396, ENSG00000283403, ENSG00000283411, ENSG00000283422, ENSG00000283430, ENSG00000283440, ENSG00000283451, ENSG00000283485, ENSG00000283495, ENSG00000283511, ENSG00000283515, ENSG00000283518, ENSG00000283549, ENSG00000283557, ENSG00000283563, ENSG00000283580, ENSG00000283586, ENSG00000283590, ENSG00000283619, ENSG00000283627, ENSG00000283635, ENSG00000283686,
ENSG00000283695, ENTPD1, ENTPD1-AS1, ENTPD2, ENTPD3-AS1, ENTPD4, ENTPD5, ENTPD6, ENTPD7, ENTPD8, ENTR1, ENTREP1, ENTREP2, ENTREP3, ENY2, EOGT, EOLA1, EOLA1-DT, EOLA2, EOLA2-DT, EP300, EP300-AS1, EP400, EP400P1, EPAS1,
EPB41, EPB41L1, EPB41L2, EPB41L3, EPB41L4A, EPB41L4A-DT, EPB41L4B, EPB41L5, EPC1, EPC1-AS1, EPC2, EPCAM, EPCIP-AS1, EPDR1, EPG5, EPHA1, EPHA1-AS1, EPHA10, EPHA2, EPHA3, EPHA5, EPHA5-AS1, EPHA6, EPHA7, EPHB1,
EPHB2, EPHB3, EPHB4, EPHB6, EPHX1, EPHX2, EPHX3, EPIST, EPM2A, EPM2A-DT, EPM2AIP1, EPN1, EPN2, EPN2-AS1, EPN3, EPO, EPOR, EPRS1, EPS15, EPS15-AS1, EPS15L1, EPS8, EPS8L1, EPS8L2, EPS8L3,
EPSTI1, ERAL1, ERAP1, ERAP2, ERBB2, ERBB3, ERBB4, ERBIN, ERC1, ERC2, ERCC1, ERCC2, ERCC3, ERCC4, ERCC5, ERCC6, ERCC6L2, ERCC6L2-AS1, ERCC8, EREG, ERF, ERFE, ERG, ERG28, ERGIC1,
ERGIC2, ERGIC3, ERH, ERI1, ERI2, ERI3, ERI3-IT1, ERICH1, ERICH3, ERICH6, ERICH6-AS1, ERLEC1, ERLIN1, ERLIN2, ERLN, ERLNC1, ERMAP, ERMARD, ERMP1, ERN1, ERN2, ERO1A, ERO1B, ERP29, ERP44,
ERRFI1, ERV3-1, ERVK3-1, ERVMER34-1, ESAM, ESAM-AS1, ESCO1, ESCO2, ESD, ESF1, ESPL1, ESPN, ESPNL, ESR1, ESR2, ESRP1, ESRP2, ESRRA, ESRRB, ESRRG, ESS2, ESYT1, ESYT2, ESYT3, ETAA1,
ETF1, ETFA, ETFB, ETFBKMT, ETFDH, ETFRF1, ETHE1, ETNK1, ETNK1-DT, ETNK2, ETNPPL, ETS1, ETS1-AS1, ETS2, ETV1, ETV2, ETV3, ETV3L, ETV4, ETV5, ETV6, EVA1A, EVA1A-AS, EVA1B, EVA1C,
EVC, EVC2, EVI2A, EVI2B, EVI5, EVI5L, EVL, EVPL, EVPLL, EVX1, EWSAT1, EWSR1, EXD1, EXD2, EXD3, EXO1, EXO5, EXOC1, EXOC2, EXOC3, EXOC3L1, EXOC3L2, EXOC3L4, EXOC4, EXOC5,
EXOC5P1, EXOC6, EXOC6B, EXOC7, EXOC8, EXOG, EXOSC1, EXOSC10, EXOSC2, EXOSC3, EXOSC4, EXOSC5, EXOSC6, EXOSC7, EXOSC8, EXOSC8P1, EXOSC9, EXPH5, EXT1, EXT2, EXTL1, EXTL2, EXTL3, EXTL3-AS1, EYA1,
EYA3, EYA4, EYS, EZH1, EZH2, EZR, EZR-AS1, F10, F10-AS1, F11, F11-AS1, F11R, F12, F13A1, F13B, F2, F2R, F2RL1, F2RL3, F3, F5, F7, F8, F9, FA2H,
FAABTP, FAAH, FAAH2, FAAP100, FAAP20, FAAP24, FABP1, FABP3, FABP5, FABP5P3, FABP5P5, FABP6, FADD, FADS1, FADS2, FADS3, FAF1, FAF2, FAH, FAHD1, FAHD2A, FAIM, FAIM2, FALEC, FAM107A,
FAM107B, FAM110A, FAM110B, FAM110C, FAM111A, FAM111A-DT, FAM111B, FAM114A1, FAM114A2, FAM117A, FAM117B, FAM120A, FAM120AOS, FAM120B, FAM120C, FAM124A, FAM124B, FAM131A, FAM131B, FAM131B-AS2, FAM131C, FAM131C2P, FAM133A, FAM133B, FAM133GP,
FAM135A, FAM135A-AS1, FAM135B, FAM13A, FAM13B, FAM13C, FAM149A, FAM149B1, FAM149DP, FAM151A, FAM151B, FAM151B-DT, FAM156A, FAM161B, FAM162A, FAM163A, FAM167A, FAM167A-AS1, FAM167B, FAM168A, FAM168B, FAM169A, FAM169BP, FAM171A1, FAM171A2,
FAM171B, FAM174A, FAM174A-DT, FAM174B, FAM174C, FAM177B, FAM178B, FAM181A, FAM181A-AS1, FAM184A, FAM185A, FAM186B, FAM187A, FAM187B2P, FAM193A, FAM193B, FAM199X, FAM204A, FAM20A, FAM20B, FAM20C, FAM216A, FAM217A, FAM217B, FAM218A,
FAM219A, FAM219B, FAM21EP, FAM220A, FAM221A, FAM222A, FAM222A-AS1, FAM222B, FAM227A, FAM227B, FAM228A, FAM228B, FAM229A, FAM229B, FAM234A, FAM237B, FAM240A, FAM240C, FAM24B, FAM32A, FAM3A, FAM3B, FAM3C, FAM3D, FAM43A,
FAM43B, FAM47C, FAM47E, FAM47E-STBD1, FAM50A, FAM50B, FAM53A, FAM53B, FAM76A, FAM76AP1, FAM76B, FAM78A, FAM78B, FAM81A, FAM86B1, FAM86B3P, FAM86C1P, FAM86C2P, FAM86DP, FAM86EP, FAM86FP, FAM86GP, FAM86HP, FAM86JP, FAM86KP,
FAM86MP, FAM87A, FAM89A, FAM89B, FAM8A1, FAM90A1, FAM91A1, FAM99A, FAM99B, FAM9B, FAM9C, FAN1, FANCA, FANCB, FANCD2, FANCD2OS, FANCE, FANCG, FANCI, FANCL, FANCM, FANK1, FANK1-AS1, FAP, FAR1,
FAR2, FAR2-AS1, FARP1, FARP2, FARS2, FARS2-AS1, FARS2-AS2, FARSA, FARSA-AS1, FARSB, FAS, FASN, FASTK, FASTKD1, FASTKD2, FASTKD3, FASTKD4, FASTKD5, FAT1, FAT1P1, FAT3, FAT4, FAU, FAUP3, FAUP4,
FAXC, FAXDC2, FBF1, FBH1, FBL, FBLIM1, FBLL1, FBLN1, FBLN2, FBLN5, FBLN7, FBN1, FBN1-DT, FBN2, FBN3, FBP1, FBRS, FBRSL1, FBXL12, FBXL13, FBXL14, FBXL15, FBXL17, FBXL18, FBXL19,
FBXL19-AS1, FBXL2, FBXL20, FBXL4, FBXL5, FBXL6, FBXL7, FBXL8, FBXL9P, FBXO11, FBXO15, FBXO16, FBXO17, FBXO2, FBXO21, FBXO22, FBXO24, FBXO25, FBXO28, FBXO3, FBXO30, FBXO31, FBXO32, FBXO33, FBXO34,
FBXO34-AS1, FBXO36, FBXO38, FBXO39, FBXO4, FBXO41, FBXO42, FBXO43, FBXO44, FBXO45, FBXO46, FBXO47, FBXO48, FBXO5, FBXO6, FBXO7, FBXO8, FBXO9, FBXW11, FBXW2, FBXW4, FBXW5, FBXW7, FBXW8, FBXW9,
FCAMR, FCAR, FCER1G, FCER2, FCF1, FCGR2A, FCGR3B, FCGRT, FCHO1, FCHO2, FCHSD1, FCHSD2, FCMR, FCN1, FCRL3-AS1, FCRL4, FCRL6, FCRLB, FCSK, FDFT1, FDPS, FDPSP7, FDX1, FDX2, FDXACB1,
FDXR, FECH, FEM1A, FEM1AP2, FEM1B, FEM1C, FEN1, FENDRR, FER, FER1L4, FER1L6-AS1, FERMT1, FERMT2, FERMT3, FERP1, FERRY3, FES, FETUB, FEV, FEZ2, FEZF1, FEZF1-AS1, FEZF2, FFAR1, FFAR2,
FFAR3, FFAR4, FGA, FGB, FGD2, FGD3, FGD4, FGD5, FGD5-AS1, FGD5P1, FGD6, FGF1, FGF11, FGF12, FGF12-AS2, FGF14, FGF14-AS2, FGF14-IT1, FGF18, FGF20, FGF21, FGF3, FGF5, FGF7, FGF9,
FGFBP2, FGFBP3, FGFR1, FGFR1OP2, FGFR2, FGFR3, FGFR3P6, FGFR4, FGG, FGGY, FGL1, FGR, FH, FHAD1, FHAD1-AS1, FHDC1, FHIP1A, FHIP1A-DT, FHIP1B, FHIP2A, FHIP2B, FHIT, FHL1, FHL1P1, FHL2,
FHL3, FHOD1, FHOD3, FIBCD1, FIBP, FICD, FIG4, FIGN, FIGNL1, FIGNL2, FIGNL2-DT, FILIP1, FILIP1L, FIP1L1, FIRRE, FIRRM, FIS1, FITM1, FITM2, FIZ1, FJX1, FKBP10, FKBP11, FKBP14, FKBP15,
FKBP1A, FKBP1B, FKBP1C, FKBP2, FKBP3, FKBP4, FKBP4P6, FKBP5, FKBP7, FKBP8, FKBP9, FKBPL, FKRP, FKTN, FKTN-AS1, FLACC1, FLAD1, FLCN, FLG-AS1, FLI1, FLII, FLJ12825, FLJ13224, FLJ30679, FLJ33534,
FLJ38576, FLJ42393, FLJ46284, FLNA, FLNB, FLNC, FLNC-AS1, FLOT1, FLOT2, FLRT2, FLRT2-AS1, FLRT3, FLT1, FLT1P1, FLT3, FLT3LG, FLT4, FLVCR1, FLVCR1-DT, FLVCR2, FLYWCH1, FLYWCH1P1, FLYWCH2, FMC1, FMC1-LUC7L2,
FMN1, FMNL1, FMNL1-AS1, FMNL2, FMNL3, FMO2, FMO3, FMO4, FMO5, FMO9P, FMR1, FMR1-AS1, FN1, FN3K, FN3KRP, FNBP1, FNBP4, FNDC1, FNDC1-AS1, FNDC10, FNDC11, FNDC3A, FNDC3B, FNDC5, FNIP1,
FNIP2, FNTA, FNTB, FO704657.1, FOCAD, FOCAD-AS1, FOLH1, FOLH1B, FOLR1-AS1, FOLR2, FOS, FOSB, FOSL1, FOSL2, FOSL2-AS1, FOXA1, FOXA2, FOXA3, FOXC1, FOXD1, FOXD2, FOXD2-AS1, FOXF1, FOXI2, FOXJ1,
FOXJ2, FOXJ3, FOXK1, FOXK2, FOXL1, FOXM1, FOXN2, FOXN3, FOXN3-AS1, FOXN3P1, FOXN4, FOXO1, FOXO1B, FOXO3, FOXO4, FOXP1, FOXP2, FOXP4, FOXP4-AS1, FOXQ1, FOXR1, FOXRED1, FOXRED2, FOXS1, FP325332.1,
FP565171.1, FPGS, FPGT, FPGT-TNNI3K, FPR1, FPR2, FRA10AC1, FRAS1, FRAT1, FRAT2, FREM2, FREM3, FRG1, FRG1-DT, FRG1BP, FRG1CP, FRG1FP, FRG1HP, FRG1JP, FRK, FRMD1, FRMD3, FRMD4A, FRMD4B, FRMD5,
FRMD6, FRMD6-AS1, FRMD8, FRMPD1, FRRS1, FRRS1L, FRS2, FRS3, FRY, FRYL, FRZB, FSAF1, FSCN1, FSCN2, FSCN3, FSD1, FSD1L, FSD2, FSIP1, FSIP2, FST, FSTL3, FTCD, FTCD-AS1, FTCDNL1,
FTH1, FTH1P22, FTH1P6, FTHL18P, FTL, FTMT, FTO, FTOP1, FTSJ1, FTSJ3, FUBP1, FUBP3, FUCA1, FUCA2, FUNDC1, FUNDC2, FUOM, FURIN, FUS, FUT1, FUT3, FUT4, FUT5, FUT6, FUT7,
FUT8, FUT9, FUZ, FXN, FXR1, FXR2, FXYD1, FXYD2, FXYD3, FXYD4, FXYD5, FXYD6, FYB1, FYB2, FYCO1, FYN, FYRD1, FYTTD1, FZD1, FZD2, FZD3, FZD4, FZD4-DT, FZD5, FZD6,
FZD7, FZD8, FZR1, G0S2, G2E3, G3BP1, G3BP2, G6PC1, G6PC3, G6PD, GAA, GAB1, GAB2, GAB3, GABARAP, GABARAPL1, GABARAPL2, GABARAPL3, GABBR1, GABBR2, GABPA, GABPB1, GABPB2, GABRA1, GABRA4,
GABRA5, GABRB1, GABRB2, GABRB3, GABRE, GABRG2, GABRG3, GABRP, GACAT3, GAD1, GAD2, GADD45A, GADD45B, GADD45G, GADD45GIP1, GADL1, GAK, GAL, GAL3ST1, GAL3ST2, GALC, GALE, GALK1, GALK2, GALM,
GALNS, GALNT1, GALNT10, GALNT11, GALNT12, GALNT13, GALNT14, GALNT16, GALNT17, GALNT2, GALNT3, GALNT4, GALNT6, GALNT7, GALNT7-DT, GALNT9, GALNTL6, GALP, GALR1, GALT, GAMT, GAN, GANAB, GANC, GAPDH,
GAPDHP16, GAPDHP51, GAPDHS, GAPLINC, GAPT, GAPVD1, GAR1, GAR1-DT, GAREM1, GAREM2, GARIN2, GARIN5A, GARIN5B, GARNL3, GARRE1, GARS1, GART, GAS1, GAS1RR, GAS2, GAS2L1, GAS2L1P2, GAS2L3, GAS5, GAS6-DT,
GAS7, GASK1A, GASK1B, GASK1B-AS1, GAST, GATA2, GATA3, GATA3-AS1, GATA4, GATA5, GATA6, GATA6-AS1, GATAD1, GATAD2A, GATAD2B, GATB, GATC, GATD1, GATD1-DT, GATM, GAU1, GBA1, GBA1LP, GBA2, GBA3,
GBE1, GBF1, GBGT1, GBP2, GBP3, GBP4, GBP5, GBP7, GBX1, GC, GCA, GCAT, GCATP1, GCAWKR, GCC1, GCC2, GCC2-AS1, GCDH, GCFC2, GCGR, GCH1, GCHFR, GCK, GCKR, GCLC,
GCLM, GCN1, GCNT1, GCNT2, GCNT2P1, GCNT3, GCOM1, GCSAM, GCSAML, GCSH, GCSHP2, GCSIR, GDA, GDAP1, GDAP1L1, GDAP2, GDE1, GDF15, GDF2, GDF5, GDF7, GDF9, GDI1, GDI2, GDNF,
GDPD1, GDPD3, GDPD4, GDPD5, GDPGP1, GEM, GEMIN2, GEMIN4, GEMIN5, GEMIN6, GEMIN7, GEMIN8, GEN1, GET1, GET3, GET4, GFAP, GFER, GFI1, GFI1B, GFM1, GFM2, GFOD1, GFOD2, GFOD3P,
GFPT1, GFPT2, GFRA1, GFRA2, GFUS, GGA1, GGA2, GGA3, GGACT, GGCT, GGCTP1, GGCX, GGH, GGN, GGNBP2, GGPS1, GGT1, GGT5, GGT6, GGT7, GGTA1, GGTLC1, GH1, GHDC, GHET1,
GHITM, GHR, GHRHR, GHRL, GHRLOS, GHSR, GID4, GID8, GIGYF1, GIGYF2, GIHCG, GIMAP1, GIMAP1-GIMAP5, GIMAP5, GIMAP6, GIMAP7, GIMAP8, GIN1, GINM1, GINS1, GINS2, GINS3, GINS4, GIPC1, GIPC2,
GIPC3, GIRGL, GIT1, GIT2, GJA3, GJA5, GJB1, GJB2, GJB6, GJB7, GJC1, GJC2, GJC3, GJD2, GJD2-DT, GJD4-AS1, GK, GK2, GK5, GKAP1, GLA, GLB1, GLB1L, GLCCI1, GLCE,
GLDC, GLDN, GLE1, GLG1, GLI1, GLI2, GLI3, GLI4, GLIPR1, GLIPR1L1, GLIPR1L2, GLIPR2, GLIS1, GLIS2, GLIS2-AS1, GLIS3, GLMN, GLMP, GLO1, GLOD4, GLOD5, GLP1R, GLP2R, GLRA1, GLRX,
GLRX3, GLRX5, GLRX5P3, GLS, GLS2, GLT8D1, GLT8D2, GLTC1, GLTP, GLTPD2, GLUD1, GLUD1P2, GLUD1P3, GLUL, GLYAT, GLYATL1, GLYATL1-AS1, GLYCTK, GLYR1, GM2A, GMCL1, GMCL1P2, GMDS, GMDS-DT, GMEB2,
GMFB, GMFG, GMIP, GML, GMNC, GMNN, GMPPA, GMPPB, GMPR, GMPR2, GMPS, GMPSP1, GNA12, GNA13, GNA14, GNA14-AS1, GNA15, GNA15-DT, GNAI1, GNAI2, GNAI3, GNAL, GNAO1, GNAO1-DT, GNAQ,
GNAS, GNAS-AS1, GNAT1, GNAT2, GNAZ, GNB1, GNB1-DT, GNB1L, GNB2, GNB3, GNB4, GNB5, GNE, GNG10, GNG12, GNG2, GNG3, GNG4, GNG5, GNG5B, GNG7, GNGT2, GNL1, GNL2, GNL3,
GNL3L, GNL3LP1, GNLY, GNMT, GNPAT, GNPDA1, GNPDA2, GNPNAT1, GNPTAB, GNPTG, GNRH2, GNRHR2, GNS, GOLGA1, GOLGA2, GOLGA2P9, GOLGA3, GOLGA4, GOLGA5, GOLGA7, GOLGA7B, GOLGA7B-DT, GOLGA8B, GOLGB1, GOLIM4,
GOLM1, GOLM2, GOLPH3L, GOLT1A, GON4L, GON7, GOPC, GORAB, GORAB-AS1, GORASP1, GORASP2, GOSR1, GOSR2, GOT1, GOT1-DT, GOT2, GP6, GPA33, GPAA1, GPALPP1, GPAM, GPANK1, GPAT3, GPAT4, GPATCH1,
GPATCH11, GPATCH2L, GPATCH3, GPATCH4, GPATCH8, GPBAR1, GPBP1, GPBP1L1, GPC1, GPC2, GPC6, GPCPD1, GPD1, GPD1L, GPD2, GPER1, GPHN, GPHRA, GPHRB, GPI, GPIHBP1, GPKOW, GPLD1, GPM6A, GPN1,
GPN2, GPN2-AS1, GPN3, GPNMB, GPR107, GPR108, GPR12, GPR132, GPR135, GPR137, GPR137B, GPR137C, GPR139, GPR141, GPR143, GPR146, GPR153, GPR155, GPR156, GPR157, GPR158, GPR160, GPR162, GPR17, GPR176,
GPR176-DT, GPR179, GPR18, GPR180, GPR183, GPR19, GPR199P, GPR26, GPR3, GPR33, GPR35, GPR37, GPR37L1, GPR39, GPR4, GPR61, GPR63, GPR68, GPR75, GPR75-ASB3, GPR78, GPR82, GPR83, GPR84, GPR88,
GPR89P, GPRACR, GPRC5A, GPRC5B, GPRC5C, GPRC5D-AS1, GPRIN2, GPRIN3, GPS1, GPS2, GPS2P1, GPS2P2, GPSM1, GPSM2, GPSM3, GPT, GPT2, GPX1, GPX2, GPX3, GPX4, GPX8, GRAMD1A, GRAMD1B, GRAMD1C,
GRAMD2A, GRAMD2B, GRAMD4, GRASLND, GRB10, GRB14, GRB2, GRB7, GREB1, GREB1L, GREB1L-DT, GREM1, GREM2, GRHL1, GRHL2, GRHL2-DT, GRHL3, GRHPR, GRIA2, GRIA4, GRID1, GRID2, GRIFIN, GRIK1, GRIK1-AS3,
GRIK3, GRIK4, GRIK5, GRIN1, GRIN2A, GRIN2B, GRIN2C, GRIN3A, GRINA, GRIP1, GRIP2, GRIPAP1, GRK1, GRK2, GRK3, GRK3-AS1, GRK4, GRK5, GRK5-AS1, GRK6, GRM1, GRM2, GRM4, GRM5, GRM5P1,
GRM6, GRM7, GRM7-AS3, GRM8, GRN, GRP, GRPEL1, GRPEL2, GRSF1, GRTP1, GRTP1-AS1, GRWD1, GS1-24F4.2, GSAP, GSC2, GSDMA, GSDMB, GSDMC, GSDMD, GSDME, GSE1, GSE1-AS1, GSEC, GSG1, GSG1L2,
GSK3A, GSK3B, GSK3B-DT, GSN, GSN-AS1, GSPT1, GSPT2, GSR, GSS, GSTA2, GSTA4, GSTCD, GSTK1, GSTM1, GSTM2, GSTM3, GSTM4, GSTM5, GSTO1, GSTO2, GSTO3P, GSTP1, GSTT4, GSTZ1, GSX2,
GTF2A1, GTF2A1-AS1, GTF2A1L, GTF2A2, GTF2B, GTF2E1, GTF2E2, GTF2F1, GTF2F2, GTF2H1, GTF2H2C, GTF2H3, GTF2H4, GTF2H5, GTF2I, GTF2IP12, GTF2IRD1, GTF2IRD1P1, GTF3A, GTF3AP2, GTF3C1, GTF3C2, GTF3C2-AS2, GTF3C3, GTF3C4,
GTF3C5, GTF3C6, GTPBP1, GTPBP2, GTPBP3, GTPBP4, GTPBP6, GTPBP8, GTSE1, GTSE1-DT, GTSF1, GUCA2B, GUCD1, GUCY1A1, GUCY1B1, GUCY1B2, GUCY2C, GUCY2D, GUF1, GUK1, GULP1, GUSB, GUSBP1, GUSBP11, GUSBP2,
GUSBP5, GVQW3, GXYLT1, GXYLT1P5, GXYLT1P6, GYG1, GYG2, GYG2P2, GYPC, GYS1, GYS2, GZF1, GZMB, GZMK, H1-0, H1-1, H1-10, H1-2, H1-3, H1-4, H1-5, H1-9P, H2AC10P, H2AC11, H2AC12,
H2AC13, H2AC15, H2AC16, H2AC17, H2AC20, H2AC21, H2AC25, H2AC4, H2AC6, H2AC7, H2AC8, H2AJ, H2AX, H2AZ1, H2AZ2, H2AZ2-DT, H2BC1, H2BC10, H2BC11, H2BC12, H2BC13, H2BC15, H2BC16P, H2BC17, H2BC18,
H2BC21, H2BC26, H2BC3, H2BC4, H2BC5, H2BC6, H2BC7, H2BC8, H2BC9, H3-3A, H3-3B, H3-4, H3-5, H3C1, H3C10, H3C11, H3C12, H3C4, H3C7, H3C8, H3C9P, H3P1, H3P11, H3P20, H3P3,
H3P36, H3P41, H3Y1, H4C1, H4C11, H4C12, H4C13, H4C16, H4C2, H4C3, H4C4, H4C5, H4C6, H4C8, H4P1, H6PD, HAAO, HABP2, HABP4, HACD1, HACD2, HACD3, HACD4, HACE1, HACL1,
HACL2, HADH, HADHA, HADHB, HAGH, HAGHL, HAGLR, HAL, HAMP, HAND2, HAND2-AS1, HAO1, HAO2, HAO2-IT1, HAP1, HAPLN1, HAPLN2, HAPLN4, HAPSTR1, HAR1B, HARBI1, HARS1, HARS2, HAS1, HAS2,
HAS2-AS1, HAS3, HASPIN, HAT1, HAUS2, HAUS3, HAUS4, HAUS5, HAUS5-DT, HAUS6, HAUS7, HAUS8, HAVCR1, HAVCR2, HAX1, HBEGF, HBM, HBP1, HBS1L, HBZP1, HCAR1, HCFC1, HCFC1R1, HCFC2, HCG15,
HCG18, HCG20, HCG25, HCG27, HCG4P8, HCG9, HCK, HCLS1, HCN1, HCN3, HCP5, HCRTR1, HCST, HDAC1, HDAC10, HDAC11, HDAC11-AS1, HDAC2, HDAC3, HDAC4, HDAC4-AS1, HDAC5, HDAC6, HDAC7, HDAC9,
HDC, HDDC2, HDDC3, HDGF, HDGFL1, HDGFL2, HDHD2, HDHD3, HDHD5, HDHD5-AS1, HDIP1, HDLBP, HEATR1, HEATR3, HEATR4, HEATR5A, HEATR5A-DT, HEATR5B, HEATR6, HEBP1, HEBP2, HECA, HECTD1, HECTD2, HECTD3,
HECTD4, HECW1, HECW2, HECW2-AS1, HEG1, HEIH, HELB, HELLS, HELQ, HELT, HELZ, HELZ2, HEMK1, HEMK2, HENMT1, HEPH, HERC1, HERC2, HERC2P2, HERC3, HERC4, HERC5, HERC6, HERPUD1, HERPUD2,
HERPUD2-AS1, HES1, HES2, HES4, HES5, HEXA, HEXA-AS1, HEXB, HEXD, HEXIM1, HEXIM2, HEXIM2-AS2, HEY1, HEY2, HEY2-AS1, HEYL, HFE, HFM1, HGD, HGFAC, HGH1, HGS, HGSNAT, HHAT, HHATL,
HHATL-AS1, HHEX, HHLA2, HIBADH, HIBCH, HIC1, HID1, HIF1A, HIF1A-AS3, HIF1AN, HIF3A, HIGD1A, HIGD2A, HIGD2B, HIKESHI, HILPDA, HILPDA-AS1, HINFP, HINT1, HINT2, HINT3, HIP1, HIP1R, HIPK1, HIPK1-AS1,
HIPK2, HIPK3, HIRA, HIRIP3, HISLA, HIST1H3B, HIST1H3C, HIVEP1, HIVEP2, HIVEP3, HJURP, HJV, HK1, HK2, HK2-DT, HK3, HKDC1, HLA-A, HLA-C, HLA-DMA, HLA-DOA, HLA-DPA1, HLA-DPB1, HLA-DPB2, HLA-DQA1,
HLA-E, HLA-F, HLA-F-AS1, HLA-J, HLA-K, HLA-L, HLCS, HLCS-AS1, HLF, HLMR1, HLTF, HLTF-AS1, HLX, HLX-AS1, HM13, HM13-AS1, HM13-IT1, HMBOX1, HMBS, HMCES, HMCN1, HMCN2, HMG20A, HMG20B, HMGA1,
HMGA2, HMGA2-AS1, HMGB1, HMGB1P43, HMGB2, HMGB3, HMGB3P22, HMGB3P4, HMGB3P6, HMGCL, HMGCLL1, HMGCR, HMGCS1, HMGCS2, HMGN1, HMGN1P16, HMGN1P5, HMGN1P9, HMGN2, HMGN2P22, HMGN3, HMGN3-AS1, HMGN4, HMGN5, HMGXB3,
HMGXB4, HMHB1, HMMR, HMOX1, HMOX2, HMSD, HMX1, HMX2, HMX3, HNF1A, HNF1A-AS1, HNF1B, HNF4A, HNF4A-AS1, HNF4G, HNMT, HNRNPA0, HNRNPA1, HNRNPA1P49, HNRNPA2B1, HNRNPA3, HNRNPA3P9, HNRNPAB, HNRNPC, HNRNPCP7,
HNRNPD, HNRNPDL, HNRNPF, HNRNPH1, HNRNPH2, HNRNPH3, HNRNPK, HNRNPL, HNRNPLL, HNRNPM, HNRNPR, HNRNPU, HNRNPUL1, HNRNPUL2, HNRNPUL2-BSCL2, HOGA1, HOMER1, HOMER2, HOMER3, HOMEZ, HOOK1, HOOK2, HOOK3, HOPX, HORMAD1,
HORMAD2, HORMAD2-AS1, HOTAIR, HOTAIRM1, HOXA-AS3, HOXA1, HOXA10, HOXA10-HOXA9, HOXA11, HOXA11-AS, HOXA13, HOXA3, HOXA4, HOXA5, HOXA6, HOXA7, HOXA9, HOXB-AS1, HOXB-AS3, HOXB2, HOXB3, HOXB5, HOXB6, HOXB7, HOXB8,
HOXC-AS1, HOXC-AS2, HOXC10, HOXC4, HOXC5, HOXC6, HOXC9, HOXD10, HOXD11, HOXD3, HOXD8, HOXD9, HP, HP1BP3, HPCAL1, HPCAL4, HPD, HPF1, HPGD, HPN, HPN-AS1, HPR, HPRT1, HPS1, HPS3,
HPS4, HPS5, HPS6, HPSE, HPX, HR, HRAS, HRC, HRCT1, HRG, HRH1, HRH2, HRK, HROB, HS1BP3, HS1BP3-IT1, HS2ST1, HS3ST1, HS3ST2, HS3ST3A1, HS3ST3B1, HS3ST4, HS3ST5, HS6ST1, HS6ST3,
HSBP1, HSBP1L1, HSCB, HSD11B1, HSD11B1-AS1, HSD11B1L, HSD11B2, HSD17B1, HSD17B1-AS1, HSD17B10, HSD17B11, HSD17B12, HSD17B13, HSD17B14, HSD17B2, HSD17B3, HSD17B3-AS1, HSD17B4, HSD17B6, HSD17B7, HSD17B8, HSD3B2, HSD3B7, HSD52, HSDL1,
HSDL2, HSF1, HSF2, HSF2BP, HSF4, HSH2D, HSP90AA1, HSP90AB1, HSP90B1, HSP90B2P, HSPA12A, HSPA13, HSPA14, HSPA1A, HSPA1B, HSPA1L, HSPA2, HSPA2-AS1, HSPA4, HSPA4L, HSPA5, HSPA5-DT, HSPA5P1, HSPA6, HSPA8,
HSPA9, HSPB1, HSPB2, HSPB2-C11orf52, HSPB6, HSPB7, HSPB8, HSPB9, HSPBAP1, HSPBAP1P1, HSPBP1, HSPD1, HSPD1P5, HSPE1, HSPE1-MOB4, HSPE1P19, HSPE1P22, HSPG2, HSPH1, HTATIP2, HTATSF1, HTD2, HTR1A, HTR1B, HTR3A,
HTR4, HTR5A, HTR5BP, HTR7, HTR7P1, HTRA2, HTT, HTT-AS, HUS1, HUWE1, HVCN1, HYAL2, HYAL3, HYAL4, HYCC1, HYCC2, HYDIN, HYI, HYI-AS1, HYKK, HYLS1, HYMAI, HYOU1, HYPK, IAH1,
IAPP, IARS1, IARS2, IBA57, IBA57-DT, IBTK, ICA1, ICA1L, ICAM1, ICAM2, ICAM3, ICAM4, ICAM5, ICE1, ICE2, ICMT, ICMT-DT, ID1, ID2, ID2-AS1, ID3, IDE, IDH1, IDH1-AS1, IDH2,
IDH3A, IDH3B, IDH3G, IDI1, IDNK, IDO1, IDO2, IDS, IDUA, IER2, IER3, IER3IP1, IER5, IER5L, IFFO1, IFFO2, IFI16, IFI27L1, IFI30, IFI35, IFI44L, IFI6, IFIH1, IFIT1, IFIT2

Factor: RXRA (retinoid X receptor alpha)
